microRNA set: AADN04003222.1
Species: Gallus gallus
Database: miEAA, miRBase Chromosomes mature

microRNAs (2):
gga-miR-7480-3p gga-miR-7480-5p
